Organism: Homo sapiens
Source: DSigDB
Evidence: text mining of abstracts

Genes named with it (1):
- AGT (angiotensinogen): PMID 20828629, 22009728, 22365701, 22116365, 20346417, 23523745

Compound: Saralasin
